SWI/SNF BRG1/PBAF in Chromatin Remodeling
Homo sapiens, Enrichr library Elsevier Pathway Collection

Set type: genes taking part in a curated pathway
Resource: http://www.transgene.ru/disease-pathways/

Genes (16):
SMARCD1 ACTL6B HAT1 SMARCC1 SMARCA4 ARID2 PBRM1 ACTB SMARCC2 SMARCB1 NFIB ACTL6A SMARCE1 SMARCD2 NR3C1 SMARCD3
